FNDC7 (Homo sapiens): relations recorded in MSigDB transcription factor motif sets

FNDC7 has its expression controlled by ESRRA; FOXO4; GCM1; MYOD1; PBX1; YY1.